Organism: Homo sapiens
Source: Harmonizome dataset DrugBank Drug Targets
Set type: drug
Association: protein-drug associations by manual literature curation
Measurement: association by literature curation

Genes (22):
MMP1, MMP10, MMP11, MMP12, MMP13, MMP14, MMP15, MMP16, MMP17, MMP19, MMP2, MMP20, MMP21, MMP23A, MMP24, MMP25, MMP26, MMP27, MMP28, MMP3, MMP7, MMP8

Gene set: Marimastat
A tricarboxylic acid triamide that has formula C15H29N3O5. (Chemical Entities of Biological Interest Ontology, CHEBI_50662)
Link: http://www.drugbank.ca/drugs/DB00786
